Curated Gene Ontology annotations of one organism
Evidence codes: EXP inferred from experiment; IDA direct assay; IMP mutant phenotype; IPI physical interaction; ISS sequence or structural similarity

extracellular region (cellular component, GO:0005576)
- ORF2 (Pro-secreted protein ORF2): located in, ISS

host cell Golgi apparatus (cellular component, GO:0044177)
- ORF2: located in, EXP PMID:27899274

host cell cytoplasm (cellular component, GO:0030430)
- ORF2: located in, EXP PMID:31000788
- ORF1 (Non-structural polyprotein pORF1): located in, EXP PMID:29112323

host cell endoplasmic reticulum (cellular component, GO:0044165)
- ORF2: located in, EXP PMID:27899274

host cell endoplasmic reticulum membrane (cellular component, GO:0044167)
- ORF3 (Protein ORF3): located in, EXP PMID:28096411

host cell nucleus (cellular component, GO:0042025)
- ORF2: located in, EXP PMID:31000788

host cell plasma membrane (cellular component, GO:0020002)
- ORF3: located in, EXP PMID:30532200

host cell surface (cellular component, GO:0044228)
- ORF2: located in, ISS

RNA-directed RNA polymerase activity (molecular function, GO:0003968)
- ORF1: enables, IDA PMID:27324050

helicase activity (molecular function, GO:0004386)
- ORF1: enables, IMP PMID:24630891

methyltransferase activity (molecular function, GO:0008168)
- ORF1: enables, IDA PMID:35268608

protein binding (molecular function, GO:0005515)
- ORF2: enables, IPI with UniProtKB:Q9H6X4 PMID:27899274

Organism: Hepatitis E virus isolate Hetian
